# positive regulation of gene expression

Organism: Bos taurus
Source: Gene Ontology annotations
Aspect: biological process
Further genes annotated only to more specific terms: 413
Evidence codes: IBA biological aspect of ancestor; IDA direct assay; IEA electronic annotation; IMP mutant phenotype; ISS sequence or structural similarity

Any process that increases the frequency, rate or extent of gene expression. Gene expression is the process in which a gene's coding sequence is converted into a mature gene product (protein or RNA).

Genes annotated directly (14):
- FABP4 (fatty acid binding protein 4, adipocyte): involved in, IMP (occurs in adipocyte; has input LEPR) PMID:23315880
- ACTA2 (actin alpha 2, smooth muscle): involved in, ISS (has input UniProtKB:E1C3A6)
- ACTG2 (actin gamma 2, smooth muscle): involved in, ISS (has input UniProtKB:E1C3A6)
- INS (insulin): involved in, IDA PMID:17459944
- GH1 (growth hormone 1): involved in, IMP (has input IGFBP3; happens during lactation; has input ENSEMBL:ENSBTAG00000007062; happens during lactation; has input RPS6KA1) PMID:23462168
- CNGB1 (cyclic nucleotide gated channel subunit beta 1): involved in, IDA PMID:28325841
- EP300 (E1A binding protein p300): involved in, IMP (has input UniProtKB:P14378) PMID:16760386
- ACTC1 (actin alpha cardiac muscle 1): involved in, ISS (has input UniProtKB:E1C3A6)
- SCX (scleraxis bHLH transcription factor): involved in, ISS (has input UniProtKB:P28481)
- PDCL3 (phosducin like 3): involved in, IEA; IBA
- CUX2 (cut like homeobox 2): involved in, ISS (occurs in cortical layer II; occurs in cortical layer III); IEA
- TGFB1 (transforming growth factor beta 1): involved in, IEA; ISS
- ACTA1 (actin alpha 1, skeletal muscle): involved in, ISS (has input UniProtKB:E1C3A6)
- PRL (prolactin): involved in, IMP (has input TNF; occurs in mammary gland epithelial cell; has input NOS2; occurs in mammary gland epithelial cell; has input UniProtKB:Q5ZGI1) PMID:17988748; ISS (occurs in mammary gland; happens during lactation); IEA

Genes annotated directly: involved in, IEA (147):
HIF1A, FGFR4, MITF, BMP7, HAND2, IL1B, PARK7, ITGB8, CD34, PAX6, RIPK1, AGO3, PLCG2, MYCN, SEC16B, AR, VIM, ERP29, SMAD3, TRIM6, FOXC1, IFNG, DNAJA4, MAZ, OSR1,
YAP1, TGFBR3, GPER1, TLR9, LRP3, MAPK11, DGKQ, KRAS, GSK3B, TLR6, ALOX12B, HINFP, INHBA, LDLR, VSTM2A, GSN, ZC3H12A, BMP6, NFE2L2, WNT5A, MLLT6, NR0B2, AKT1, ETS1, BCL3,
DDRGK1, CLDN19, EPB41L4B, ODAM, CD3E, ARRB2, RAMP3, TICAM1, SP1, TP53INP1, E2F1, MAFG, AGR2, NTRK2, CITED2, EIF2AK3, MMP12, GDF2, MYOM1, PPARD, TWIST1, GDF7, ACTG1, IGF1, CYP26B1,
POU4F1, RAMP2, TRAF2, CTCFL, STOX1, PIK3R3, WNT16, PLAG1, ANK2, SLC6A4, ADAM19, GATA2, FUBP1, CEBPA, WNT6, PIK3CD, LEF1, MYOCD, BRCA1, SLC38A2, RELA, HOXD3, TESC, CD74, VSIR,
PABPC1L, AMH, TLR3, DROSHA, CLEC7A, GATA4, BMP4, STAT3, TADA3, SOX9, NOTCH1, CSF2, ID3, CLDN3, ZNF580, CDH5, TFRC, SPRY2, MEF2A, WT1, NOG, MSN, HPN, PID1, DKK1,
PTPN22, ATF2, FN1, MBIP, PIP, AGER, MYC, HMGN5, TREM2, HCFC1, PTGFR, VPS35, IL4, CD28, IKBKE, SMO, GATA5, KLF4, SNF8, EMILIN1, WNT3, ANGPT1

Genes annotated directly: involved in, IBA (4):
- PDE2A (phosphodiesterase 2A)
- LGALS9 (galectin 9)
- ZBTB7B (zinc finger and BTB domain containing 7B)
- MED26 (mediator complex subunit 26)

Genes annotated directly: involved in, ISS; IEA (8):
- HMGB2 (high mobility group box 2)
- ID2 (inhibitor of DNA binding 2)
- MED1 (mediator complex subunit 1)
- MT3 (metallothionein 3)
- NKX3-1 (NK3 homeobox 1)
- NR5A1 (nuclear receptor subfamily 5 group A member 1)
- PPM1F (protein phosphatase, Mg2+/Mn2+ dependent 1F)
- ZPR1 (ZPR1 zinc finger)

Genes annotated directly: involved in, ISS (11):
- SRY (sex determining region Y)
- CCL3 (chemokine (C-C motif) ligand 3)
- AVPR2 (arginine vasopressin receptor 2)
- TGFBR1 (transforming growth factor beta receptor 1)
- MEF2C (myocyte enhancer factor 2C)
- PLP1 (proteolipid protein 1)
- HMGA2 (high mobility group AT-hook 2)
- DHX36 (DEAH-box helicase 36)
- OSR2 (odd-skipped related transciption factor 2)
- CTSH (cathepsin H)
- DTNBP1 (dystrobrevin binding protein 1)

Complexes and other annotated entities (14):
- lncRNA (ENSBTAG00000049983.1): involved in, IEA
- lncRNA (ENSBTAG00000051239.1): involved in, IEA
- long non-coding RNA NONBTAT026646.2: involved in, IEA
- partial Xist activator: involved in, IEA
- sRNA (ENSBTAG00000050876.1): involved in, IEA
- sRNA (ENSBTAG00000051103.1): involved in, IEA
- sRNA (ENSBTAG00000051404.1): involved in, IEA
- sRNA (ENSBTAG00000051552.1): involved in, IEA
- sRNA (ENSBTAG00000053602.1): involved in, IEA
- sRNA (ENSBTAG00000053698.1): involved in, IEA
- sRNA (ENSBTAG00000053999.1): involved in, IEA
- sRNA (ENSBTAG00000054595.1): involved in, IEA
- sRNA (ENSBTAG00000054603.1): involved in, IEA
- sRNA (ENSBTAG00000054729.1): involved in, IEA

Identifier: GO:0010628
Parent terms: is a regulation of gene expression; is a positive regulation of macromolecule biosynthetic process
Regulates: positively regulates gene expression
Child terms with annotated genes: positive regulation of cytokine production (243); positive regulation of production of molecular mediator of immune response (63); negative regulation of heterochromatin formation (7); positive regulation of RNA splicing (20); positive regulation of translation (82); negative regulation of post-transcriptional gene silencing (10); negative regulation of gene silencing by regulatory ncRNA (12); positive regulation of oxytocin production (1); positive regulation of gene expression, epigenetic (43); negative regulation of mRNA catabolic process (45); positive regulation of protein maturation (18); positive regulation of miRNA processing (4); positive regulation of 3'-UTR-mediated mRNA stabilization (5)
